# ceh-48

Organism: Caenorhabditis elegans
Source: WormEnrichr library GO Biological Process 2018
Set type: genes annotated to a Gene Ontology biological process

Genes (98):
nhr-277, sam-10, klu-2, zfp-2, vab-3, hlh-4, unc-55, lin-59, ceh-36, cmk-1, sma-6, cky-1, xpb-1, nhr-25, hlh-8, unc-42, ceh-23, camt-1, nhr-38, egl-44, unc-30, nhr-8, hsr-9, sek-1, his-67,
aha-1, scc-2, odr-7, nhr-49, F54F7.10, mcrs-1, sys-1, ceh-17, his-38, taf-4, lpin-1, skn-1, ceh-14, ceh-38, nhr-48, ceh-22, emb-5, F26A10.2, tlf-1, ceh-39, klu-1, mdt-19, mxl-1, aptf-3, aptf-4,
clk-1, fos-1, nfyc-1, nhr-258, dpff-1, taf-2, tir-1, ceh-10, ceh-20, taf-10, ztf-3, ceh-28, aptf-1, ceh-16, phf-10, nhr-6, mdt-10, hif-1, cep-1, nhr-23, nhr-67, hlh-17, mls-2, che-1, lin-26,
sma-3, hlh-2, lsy-2, daf-12, nhr-3, ahr-1, rha-1, set-27, nurf-1, sta-1, pal-1, set-16, mxl-3, cyl-1, jun-1, ceh-21, let-526, mab-5, pop-1, hlh-1, taf-1, his-64, taf-9
